tRNA aminoacylation for protein translation
Caenorhabditis elegans, Gene Ontology annotations

The synthesis of aminoacyl tRNA by the formation of an ester bond between the 3'-hydroxyl group of the most 3' adenosine of the tRNA and the alpha carboxylic acid group of an amino acid, to be used in ribosome-mediated polypeptide synthesis.

Identifier: GO:0006418
Parent terms: is a tRNA aminoacylation; part of translation
Child terms with annotated genes: alanyl-tRNA aminoacylation (2); arginyl-tRNA aminoacylation (2); asparaginyl-tRNA aminoacylation (2); aspartyl-tRNA aminoacylation (2); cysteinyl-tRNA aminoacylation (1); glutamyl-tRNA aminoacylation (2); glutaminyl-tRNA aminoacylation (1); glycyl-tRNA aminoacylation (1); histidyl-tRNA aminoacylation (1); isoleucyl-tRNA aminoacylation (2); leucyl-tRNA aminoacylation (2); lysyl-tRNA aminoacylation (1); methionyl-tRNA aminoacylation (2); phenylalanyl-tRNA aminoacylation (4); prolyl-tRNA aminoacylation (2); seryl-tRNA aminoacylation (3); threonyl-tRNA aminoacylation (1); tryptophanyl-tRNA aminoacylation (2); tyrosyl-tRNA aminoacylation (2); valyl-tRNA aminoacylation (2); tRNA aminoacylation for mitochondrial protein translation (5)
Aspect: biological process
Evidence codes: IEA electronic annotation

Genes annotated directly: involved in, IEA (29):
- cars-1 (Cysteine--tRNA ligase, cytoplasmic)
- dars-1 (Aspartate--tRNA ligase, cytoplasmic)
- dars-2 (Aminoacyl-transfer RNA synthetases class-II family profile domain-containing protein)
- ears-1 (glutamate--tRNA ligase)
- ears-2 (Nondiscriminating glutamyl-tRNA synthetase EARS2, mitochondrial)
- gars-1 (Glycine--tRNA ligase)
- glp-4 (Valine--tRNA ligase)
- iars-1 (Isoleucine--tRNA ligase, cytoplasmic)
- iars-2 (isoleucine--tRNA ligase)
- kars-1 (Lysine--tRNA ligase)
- lars-1 (Leucine--tRNA ligase)
- lars-2 (leucine--tRNA ligase)
- mars-1 (Methionine--tRNA ligase, cytoplasmic;tRNA-binding domain-containing protein)
- mars-2 (Methionine--tRNA ligase, mitochondrial)
- nars-1 (Asparagine--tRNA ligase, cytoplasmic)
- nars-2 (Aminoacyl-transfer RNA synthetases class-II family profile domain-containing protein)
- pars-1 (proline--tRNA ligase)
- pars-2 (Anticodon-binding domain-containing protein;Proline--tRNA ligase;putative proline--tRNA ligase, mitochondrial)
- prx-10 (Peroxisome biogenesis factor 10;Tryptophan--tRNA ligase, mitochondrial)
- qars-1 (glutamine--tRNA ligase;putative glutamine--tRNA ligase)
- rars-1 (putative arginine--tRNA ligase, cytoplasmic)
- rars-2 (putative arginine--tRNA ligase, mitochondrial)
- sars-1 (putative serine--tRNA ligase, cytoplasmic)
- sars-2 (serine--tRNA ligase)
- tars-1 (Threonine--tRNA ligase, cytoplasmic;threonine--tRNA ligase)
- vars-1 (valine--tRNA ligase)
- wars-1 (Tryptophan--tRNA ligase, cytoplasmic)
- yars-1 (Tyrosine--tRNA ligase)
- yars-2 (Tyrosine--tRNA ligase)

Further genes annotated to more specific terms (8):
fars-3, fars-2, hars-1, aars-1, K03B4.1, aars-2, Y54E10A.6, fars-1
